GO term: lipase binding
Species: Macaca mulatta
Database: Gene Ontology annotations
Description: Binding to a lipase.
Identifier: GO:0035473
Parent terms: is a enzyme binding
Aspect: molecular function
Evidence codes: IBA biological aspect of ancestor; IEA electronic annotation

Genes annotated directly (2):
- GPIHBP1 (glycosylphosphatidylinositol anchored high density lipoprotein binding protein 1): enables, IBA
- LRPAP1 (LDL receptor related protein associated protein 1): enables, IBA

Genes annotated directly: enables, IEA (8):
ANGPTL4, APOA5, APOH, CLPS, ANGPTL3, APOB, FAF2, PLIN5
